Gene set: hematopoietic stem cell proliferation
Species: Homo sapiens
Database: Harmonizome dataset GO Biological Process Annotations 2023
Description: The expansion of a hematopoietic stem cell population by cell division. A hematopoietic stem cell is a stem cell from which all cells of the lymphoid and myeloid lineages develop. (Gene Ontology, GO_0071425)
Link: http://amigo.geneontology.org/amigo/term/GO_0071425
Set type: biological process
Association: gene-biological process associations from curated gene annotations
Measurement: association by literature curation

Genes (11):
WNT5A, RUNX1, YJEFN3, MECOM, WNT10B, SFRP2, WNT2B, ETV6, YTHDF2, ARIH2, CD34
